# protein import into peroxisome matrix (GO:0016558)

Organism: Danio rerio
Source: FishEnrichr library GO Biological Process 2018
Set type: genes annotated to a Gene Ontology biological process

Genes (9):
- pex6 (peroxisomal biogenesis factor 6)
- pex13 (peroxisomal biogenesis factor 13)
- pex14 (peroxisomal biogenesis factor 14)
- pex5 (peroxisomal biogenesis factor 5)
- pex1 (peroxisomal biogenesis factor 1)
- pex5lb (peroxisomal biogenesis factor 5-like b)
- pex12 (peroxisomal biogenesis factor 12)
- pex10 (peroxisomal biogenesis factor 10)
- pex5la (peroxisomal biogenesis factor 5-like a)
